Deafness with labyrinthine aplasia, microtia, and microdontia
Homo sapiens, Orphanet rare diseases and associated genes

Deafness with labyrinthine aplasia, microtia, and microdontia (LAMM) is a genetic transmission deafness syndrome.

Identifier: ORPHA:90024
Parent terms: is a Rare syndromic genetic deafness

Associated genes (1):
- FGF3 (fibroblast growth factor 3): disease-causing germline mutation(s), PMID:22993869
